Organism: Mus musculus
Source: Alliance of Genome Resources disease annotations
Evidence codes: IEA electronic annotation

Associated genes (1):
- Gdf6 (growth differentiation factor 6): implicated via orthology, IEA based on GDF6 (Hsa)

Disease: Leber congenital amaurosis 17
A Leber congenital amaurosis that has material basis in mutation in the GDF6 gene on chromosome 8q22.
Identifier: DOID:0110217
Synonyms: LCA17
Parent terms: is a autosomal recessive disease; is a Leber congenital amaurosis
